# mimetic

Organism: Homo sapiens
Source: Harmonizome dataset GeneRIF Biological Term Annotations
Set type: biological term
Association: gene-biological term associations from literature-supported statements describing functions of genes
Measurement: association by literature curation

Genes (47):
ADAMTS1 APOA1 APOE BACE2 BAK1 BAX BCL2 BCL2L11 BST2 CCL2 CD14 CD40 CD40LG CDK9 CPLX1 CRCP DIABLO GCG GJA1 GJB2 GLP1R HIF1A IL10 IL5 LEP
MCL1 NAMPT NEWENTRY OPRL1 PDIA3 PON1 PRKCB PRKCE RAB1A RGS2 RIPK1 S100A8 S100A9 SIRT1 SIRT3 SNCA SNCB TBXA2R THBS1 TLR4 TNF TNFSF10
